Organism: Homo sapiens
Source: Enrichr library Rummagene transcription factors
Set type: gene sets mined from supplementary tables of open-access papers
Resource: https://rummagene.com/

Genes (12):
JUN, USF2, MYBL2, GATA3, EGR1, TAF1, SREBF1, TAF1L, RXRA, NR2F2, FOS, CHD4

Set: PMC7426400-Data Sheet 1.docx-21-ATF1 ATF1
Study: PMC7426400
